# SGK1 Inhibitor

Organism: Homo sapiens
Source: Probes & Drugs

Targets (4):
- SGK2 (serum/glucocorticoid regulated kinase 2): biochemical pActivity 6.03
- CYP3A4 (cytochrome P450 family 3 subfamily A member 4): biochemical pActivity 4.84
- SGK1 (serum/glucocorticoid regulated kinase 1): biochemical pActivity 8.52; cellular pActivity 5.85
- SGK3 (serum/glucocorticoid regulated kinase family member 3): biochemical pActivity 4.63
